# meiosis I (GO:0007127)

Organism: Caenorhabditis elegans
Source: WormEnrichr library GO Biological Process AutoRIF Predicted zscore
Set type: genes predicted for the term from their co-expression with genes already linked to it

Genes (200):
smgl-2, pup-2, T22D1.5, rev-3, dnsn-1, pig-1, plk-1, marc-3, daf-18, T24D1.2, hira-1, nos-1, sun-1, hcp-1, zyg-11, srgp-1, oma-2, ari-1.4, tcab-1, D1044.6, R06C7.2, mbtr-1, ntl-2.2, samp-1, K12D12.5,
isw-1, msh-6, let-99, nefr-1, set-24, C27D9.1, athp-1, pash-1, meg-4, npp-10, zyg-9, dsb-2, cdc-25.1, sep-1, drp-1, brf-1, snpc-1.2, C50E3.5, F52B5.2, tbcd-1, nmy-2, ifet-1, zim-3, ani-2, rcor-1,
cpg-1, cpb-3, ints-2, inx-22, C08F8.3, ZK973.1, klp-19, duo-1, har-2, citk-2, hcp-4, ythc-2, wdr-5.3, gsox-1, pold-1, C50F2.2, gon-14, rnp-8, mip-2, lin-54, puf-3, F46B6.5, ect-2, F26G1.1, deps-1,
H31G24.3, smc-4, lotr-1, Y24F12A.1, zwl-1, trcs-2, drsh-1, alg-5, mcm-10, xnd-1, gon-4, F23D12.2, mre-11, dgtr-1, zipt-7.1, nemp-1, ent-5, pid-5, rtel-1, dscc-1, rmh-1, H04D03.2, R07B7.2, F56C9.6, egg-6,
tbc-2, rad-51, R09A8.2, ints-7, ztf-8, hsr-9, W03C9.2, F41G3.6, hop-1, orc-1, snpc-4, W05F2.6, W06B4.1, C50B6.3, memi-2, wee-1.3, orc-4, usip-1, memi-1, oops-1, puf-6, wago-1, sin-3, gyg-2, sqv-5,
hpo-40, Y119C1A.1, him-17, mex-6, Y43E12A.3, hrpk-2, smc-6, mex-5, clk-2, him-1, aka-1, fem-3, ani-1, K11H3.4, mut-7, F31F6.2, egg-3, ima-2, eri-1, C32D5.10, T13F2.6, picc-1, mes-4, meg-1, rad-54.L,
tbp-1, cdt-2, xpf-1, C28A5.1, nasp-2, icp-1, memi-3, puf-11, lex-1, duo-3, F45F2.10, ztf-20, hrde-1, C49F5.6, glp-1, gld-3, T12C9.7, fsn-1, R119.1, ztf-1, ima-1, tim-1, rga-3, zif-1, pole-1,
puf-5, syp-5, glh-3, ced-3, klc-1, T05F1.2, cbd-1, pgap-1, cyk-4, gla-3, par-3, rsa-2, mip-1, dna-2, K09E3.7, spn-4, mex-1, scc-1, meg-2, sumv-1, puf-7, T07C4.3, C16C8.12, spd-2, npp-14
